Organism: Homo sapiens
Source: miEAA, GO Annotations indirect mature

microRNAs (77):
- hsa-miR-1180-3p
- hsa-miR-1207-5p
- hsa-miR-122b-3p
- hsa-miR-1252-3p
- hsa-miR-1271-3p
- hsa-miR-128-3p
- hsa-miR-136-3p
- hsa-miR-145-5p
- hsa-miR-146a-3p
- hsa-miR-1470
- hsa-miR-148b-3p
- hsa-miR-155-5p
- hsa-miR-197-3p
- hsa-miR-1976
- hsa-miR-21-3p
- hsa-miR-2114-3p
- hsa-miR-212-3p
- hsa-miR-221-3p
- hsa-miR-25-3p
- hsa-miR-26b-5p
- hsa-miR-3183
- hsa-miR-32-5p
- hsa-miR-320e
- hsa-miR-339-5p
- hsa-miR-363-3p
- hsa-miR-3662
- hsa-miR-367-3p
- hsa-miR-3689d
- hsa-miR-376a-5p
- hsa-miR-3909
- hsa-miR-422a
- hsa-miR-4270
- hsa-miR-4441
- hsa-miR-4528
- hsa-miR-455-5p
- hsa-miR-4667-3p
- hsa-miR-4698
- hsa-miR-4723-3p
- hsa-miR-4728-3p
- hsa-miR-4760-5p
- hsa-miR-4763-3p
- hsa-miR-4766-5p
- hsa-miR-4790-3p
- hsa-miR-484
- hsa-miR-505-3p
- hsa-miR-505-5p
- hsa-miR-539-5p
- hsa-miR-550a-3-5p
- hsa-miR-550a-5p
- hsa-miR-550b-2-5p
- hsa-miR-628-5p
- hsa-miR-6754-5p
- hsa-miR-6769b-3p
- hsa-miR-6808-5p
- hsa-miR-6817-3p
- hsa-miR-6819-3p
- hsa-miR-6823-3p
- hsa-miR-6845-3p
- hsa-miR-6851-5p
- hsa-miR-6852-3p
- hsa-miR-6873-3p
- hsa-miR-6877-3p
- hsa-miR-6893-5p
- hsa-miR-6894-5p
- hsa-miR-7110-3p
- hsa-miR-7111-3p
- hsa-miR-7154-3p
- hsa-miR-744-5p
- hsa-miR-765
- hsa-miR-766-5p
- hsa-miR-7844-5p
- hsa-miR-7847-3p
- hsa-miR-7854-3p
- hsa-miR-8061
- hsa-miR-92a-3p
- hsa-miR-92b-3p
- hsa-miR-940

microRNA set: soft palate development (GO:0060023)
